Organism: Homo sapiens
Source: MSigDB 2026.2.Hs, GO cellular component

Members (7):
- CD46 (CD46 molecule)
- EQTN (equatorin)
- IZUMO3 (IZUMO family member 3)
- SPACA1 (sperm acrosome associated 1)
- SPACA4 (sperm acrosome associated 4)
- TMCO2 (transmembrane and coiled-coil domains 2)
- TMEM190 (transmembrane protein 190)

Gene set: GOCC_INNER_ACROSOMAL_MEMBRANE
inner acrosomal membrane
Exact source: GO:0002079
